GO term: L-alanine transmembrane transport
Species: Homo sapiens
Database: Gene Ontology annotations
Description: The directed movement of L-alanine across a membrane by means of some agent such as a transporter or a pore.
Identifier: GO:1904557
Parent terms: is a L-alanine transport; is a L-alpha-amino acid transmembrane transport
Child terms with annotated genes: L-alanine import across plasma membrane (4)
Aspect: biological process
Evidence codes: IEA electronic annotation; IMP mutant phenotype

Genes annotated directly (2):
- SLC38A5 (solute carrier family 38 member 5): involved in, IMP PMID:11243884
- SLC38A4 (solute carrier family 38 member 4): involved in, IEA

Further genes annotated to more specific terms (3):
SLC7A8 SLC3A2 SLC1A4
